# nucleoside transport

Organism: Candida tropicalis MYA-3404
Source: Gene Ontology annotations
Aspect: biological process
Evidence codes: IEA electronic annotation

The directed movement of a nucleoside, a nucleobase linked to either beta-D-ribofuranose (ribonucleoside) or 2-deoxy-beta-D-ribofuranose, (a deoxyribonucleotide), into, out of or within a cell, or between cells, by means of some agent such as a transporter or pore.

Genes annotated directly (2):
- CNT (Cntp): acts upstream of or within, IEA
- NUP (Nupp): acts upstream of or within, IEA

Identifier: GO:0015858
Parent terms: is a nucleobase-containing compound transport; is a carbohydrate derivative transport
